microRNA: cfa-miR-30a
Species: Canis lupus familiaris
Database: miRDB v6.0
Method: targets predicted by MirTarget, scored from 50 to 100; a score above 80 is most likely real

Predicted targets, score 80 to 90 (184):
ACTR1A, ADAMTS6, ALG10, ANO4, ARID4A, ARL6IP5, ASCC3, ATAD5, ATG5, ATOSA, ATP6V0D1, AZIN1, BAHD1, CALU, CAPZA1, CARF, CCDC117, CCNT2, CELF3, CEP41, CERS5, CHIC1, CLOCK, CNOT9, CSNK1A1,
CUL2, DBF4, DCTN4, DCUN1D3, DDIT4, DENND2A, DGKE, DLGAP4, DNAJC13, DYNLT3, EDA, EDEM3, EIF3A, ELAVL4, ELL2, ELOVL6, EPB41L3, ERG, EVA1C, FAM13C, FAM237A, FBXO32, FBXO42, FOXB1, FRMD6,
GABRB1, GCNT3, GFPT2, GLDC, GLI2, GNAI2, GOLGA1, GPATCH2L, GRAMD2A, GRIN2A, GSKIP, GTF2H3, HACE1, HIC2, HIVEP1, HNRNPA2B1, HNRNPUL2, ICA1L, IDH1, INTS12, ITFG1, JDP2, JOSD1, LARGE1, LNPK,
LOC106559928, LOC490346, LOX, LPGAT1, LPP, LRP6, MAB21L1, MACROH2A1, MAN1A2, MBNL3, MED28, MIER2, MIMS2, MLLT3, MTMR9, MTTP, NAALADL2, NAGPA, NAP1L5, NEDD4, NEFL, NFAT5, NHLH2, NKTR, NR4A2,
OTULIN, P4HA3, PAAF1, PANK3, PAPOLB, PGM3, PHLDB2, PHTF2, PIGA, PIWIL1, PLAGL2, PLPPR4, PON2, PPP1R1C, PPP1R2, PPP4R4, PRLR, PRPF40A, PTGDR, PTPDC1, PTPN2, RAB38, RAB4B, RAPGEF2, RASD1,
RBFOX1, RHEBL1, RNMT, RP1, RRAD, RRAS2, RUBCNL, SACS, SAMD4A, SAMD8, SAMHD1, SAMTOR, SCN1A, SGCB, SIX4, SLC35A5, SLC35D3, SLC38A7, SLC46A3, SNX16, SNX18, SPMAP2, SREK1IP1, SRSF10, SRSF12,
STAC, STAG2, STK17B, STK32B, STK35, TAOK1, TASP1, TENT5A, TEX55, TIPIN, TLL2, TMEM121, TMEM170B, TMEM87A, TOGARAM1, TRPS1, TUT7, UBE2I, UNC5C, VAT1, VAT1L, VIP, WASHC4, WDR82, XPR1,
YPEL2, ZBTB11, ZFAND5, ZMAT1, ZNF287, ZNF507, ZNF529, ZNF567, ZNF706

Predicted targets, score 90 to 100 (130):
ABCD2 ABL1 ADAM19 ADO ANKHD1 ANKRA2 ANKRD17 B3GNT5 BDP1 BNC1 BRD1 BRWD3 CAMK2D CAPN7 CCDC43 CCDC6 CCPG1 CHD7 CHL1 COL13A1 COQ3 CPNE8 CSNK1G1 CTH DESI2
DLGAP2 DLL4 DSC2 EED EML4 EPG5 ERLIN1 EXTL2 FAM13A FAM199X FAM91A1 FAP FBXO45 FNDC3A GABRG1 GIGYF2 JPH4 KDM3A KLF10 KLHL28 LGI1 LMBR1 LMBR1L LMLN LOC102152620
LOC480600 LOC480667 LOC608881 LOC610206 LRRC8D LRRK2 LYN MAP6 MIER3 MKRN3 NAA25 NAPG NCAM1 NECAP1 OSBPL8 OTUD6B OXR1 P4HA2 PDE7A PER2 PGM1 PHACTR2 PICALM PIK3CD PIP4K2A
PIP4K2B PLEKHM3 PPARGC1B PPID PPP3R1 PRDM1 PSD3 PTP4A1 PTPN4 R3HDM1 RAD23B RAPGEF4 RARG RFX7 SACK1F SCARA5 SCN2A SEC22C SEC23A SEC24A SEMA3A SEPTIN6 SGO2 SH2B3 SH3PXD2A
SH3RF1 SHOC2 SLC12A6 SLC38A2 SPART SPAST SRSF7 STOX2 STX2 STXBP5 SUGCT TAF4B TBC1D15 TENT2 TP53INP1 TTLL7 TWF1 UBE2V2 USP37 USP48 WDR7 XPO1 YOD1 YTHDF3 ZBTB18
ZBTB39 ZBTB41 ZNF382 ZNF608 ZNRF1

Transcript models since retired from RefSeq, score 80 or more (543):
XM_014121361, XM_014115513, XM_541002, XM_005639819, XM_014121636, XM_014115140, XM_014114851, XM_014117640, XM_014120446, XM_014119616, XM_005640038, XM_014121564, XM_005627008, XM_005640189, XM_014108722, XM_005620508, XM_014118979, XM_005628602, XM_005640935, XM_014110713, XM_014115570, XM_005640105, XM_005625371, XM_005637954, XM_546269,
XM_014120005, XM_014108662, XM_014118592, XM_014106711, XM_005629169, XM_005615770, XM_005626699, XM_545551, XM_014106793, XM_014113174, XM_005630002, XM_844605, XM_014115487, XM_014121362, XM_005631906, XM_005619492, XM_014115523, XM_005619500, XM_005640258, XM_005631761, XM_005619493, XM_014106525, XM_005619491, XM_014107428, XM_014119397,
XM_005635008, XM_014114988, XM_014115676, XM_014109582, XM_005618657, XM_014114003, XM_014117779, XM_005638243, XM_850778, XM_005621401, XM_014114374, XM_005620083, XM_014114535, XM_014121640, XM_014118910, XM_014121627, XM_014119145, XM_014121426, XM_014119628, XM_014115514, XM_005640722, XM_005638431, XM_005620767, XM_014108542, XM_014118812,
XM_543825, XM_005632215, XM_014114809, XM_014115510, XM_005615494, XM_014118180, XM_005624160, XM_539446, XM_014117562, XM_014119393, XM_005629619, XM_005629387, XM_014109529, XM_014117782, XM_005623475, XM_005615963, XM_014120003, XM_859395, XM_014121630, XM_014109444, XM_003640173, XM_014110718, XM_014119573, XM_848169, XM_014113175,
XM_014121631, XM_014119395, XM_005636781, XM_014115501, XM_014115564, XM_014109589, XM_014119693, XM_005623675, XM_014118591, XM_014114423, XM_014118128, XM_014110200, XM_014116074, XM_005638426, XM_005640259, XM_546764, XM_014110204, XM_005619481, XM_014106403, XM_547086, XM_014110850, XM_014109805, XM_014109796, XM_005625694, XM_005625370,
XM_014110864, XM_014110011, XM_005629385, XM_005628601, XM_014110030, XM_005639818, XM_014115567, XM_532635, XM_005639759, XM_014115557, XM_005637930, XM_005631949, XM_014120569, XM_014109030, XM_014115561, XM_536243, XM_014118810, XM_014120447, XM_005628591, XM_005623794, XM_005625690, XM_003431631, XM_014117564, XM_005617441, XM_014108724,
XM_014110825, XM_005629173, XM_014121365, XM_014110719, XM_003639531, XM_005621454, XM_014117780, XM_005623781, XM_005629217, XM_014118961, XM_005635927, XM_014110802, XM_014114803, XM_005627673, XM_005617247, XM_014115516, XM_014110709, XM_014115139, XM_005615729, XM_014117708, XM_014111123, XM_005619549, XM_005620507, XM_005641781, XM_005619495,
XM_005621402, XM_005618655, XM_014110882, XM_014115554, XM_014121584, XM_005627842, XM_014118252, XM_536470, XM_005622059, XM_005639821, XM_014109142, XM_014121675, XM_005623783, XM_005639820, XM_005623396, XM_005626698, XM_003432485, XM_014120858, XM_014118015, XM_014108422, XM_014110686, XM_005615771, XM_014110897, XM_014106750, XM_014117248,
XM_014117561, XM_003639713, XM_005617470, XM_005638144, XM_005638250, XM_014117781, XM_014111596, XM_014111010, XM_005617404, XM_005620032, XM_005620033, XM_014110199, XM_014120859, XM_846157, XM_536680, XM_014110708, XM_005634653, XM_005626526, XM_005631952, XM_532230, XM_548891, XM_005628593, XM_014117686, XM_014110717, XM_014108544,
XM_005629957, XM_014109443, XM_005636853, XM_014109442, XM_014118809, XM_014118960, XM_014119576, XM_014113185, XM_005623774, XM_005619526, XM_005631953, XM_005629215, XM_014110797, XM_005635857, XM_849201, XM_014115571, XM_005619494, XM_005622602, XM_843366, XM_003433927, XM_014119810, XM_014109484, XM_014111016, XM_014115563, XM_532221,
XM_014121377, XM_005623793, XM_014110369, XM_014119990, XM_844506, XM_014106605, XM_005637882, XM_005628414, XM_003432014, XM_005626654, XM_005627676, XM_014106498, XM_014115572, XM_547467, XM_014110896, XM_014120449, XM_005620893, XM_014110201, XM_014110050, XM_014112817, XM_014117553, XM_005630996, XM_014115552, XM_005638833, XM_014119617,
XM_005627009, XM_014110689, XM_005621404, XM_005637186, XM_844815, XM_005629218, XM_005626462, XM_005639937, XM_005629216, XM_005635021, XM_014115556, XM_014110716, XM_005636944, XM_005641017, XM_014110615, XM_845041, XM_014114536, XM_014111179, XM_014121625, XM_005620768, XM_005619320, XM_014109378, XM_014118127, XM_014106538, XM_014121624,
XM_005638835, XM_014111017, XM_014117117, XM_846336, XM_005620084, XM_014118962, XM_014106867, XM_005619496, XM_542756, XM_014109314, XM_014121637, XM_014117069, XM_845605, XM_014121635, XM_533554, XM_014119396, XM_005635835, XM_014106901, XM_005635925, XM_014119394, XM_014109202, XM_014119896, XM_014118509, XM_014119630, XM_005626139,
XM_005638430, XM_014110707, XM_014115568, XM_014110846, XM_003433555, XM_014106710, XM_014108912, XM_843419, XM_014106532, XM_005626557, XM_014115550, XM_014111124, XM_014118266, XM_014119734, XM_014111759, XM_005630995, XM_014118126, XM_014115666, XM_005618875, XM_014120004, XM_005617488, XM_005623902, XM_014115503, XM_859342, XM_014121992,
XM_005640317, XM_014119544, XM_014119631, XM_014111022, XM_014110710, XM_005629168, XM_014118014, XM_014115560, XM_014111023, XM_005619497, XM_005615982, XM_014110812, XM_005631015, XM_005623360, XM_003433287, XM_005635181, XM_005626512, XM_005638474, XM_545600, XM_014115551, XM_014115511, XM_014113242, XM_005623784, XM_547497, XM_005639934,
XM_848855, XM_005619502, XM_014109250, XM_014115522, XM_014112250, XM_849877, XM_014111013, XM_005629876, XM_014121672, XM_547055, XM_536302, XM_005625693, XM_014119898, XM_014111018, XM_005634919, XM_014108547, XM_531751, XM_014117997, XM_005628793, XM_014121639, XM_014115520, XM_005615498, XM_005621734, XM_014109441, XM_005638434,
XM_014110356, XM_005639913, XM_005619498, XM_014115512, XM_005621399, XM_005631951, XM_005620034, XM_005634340, XM_014121364, XM_014111168, XM_005630004, XM_014110895, XM_014107427, XM_014115573, XM_544861, XM_014118142, XM_005641019, XM_005636618, XM_005634301, XM_014113712, XM_546085, XM_014120448, XM_005640037, XM_014109586, XM_014119572,
XM_014115138, XM_014121638, XM_005623782, XM_014115562, XM_535424, XM_014113186, XM_014110688, XM_005637955, XM_014111710, XM_014108543, XM_005631954, XM_014106537, XM_014106404, XM_005619075, XM_005622874, XM_536364, XM_014120006, XM_014117784, XM_005638432, XM_014115555, XM_005638423, XM_005627674, XM_014121673, XM_005621557, XM_005630214,
XM_014115559, XM_014113082, XM_014121632, XM_005629425, XM_005640340, XM_005635858, XM_860394, XM_014121628, XM_005638834, XM_014109588, XM_005638143, XM_005619503, XM_014108913, XM_014111340, XM_014117566, XM_014107392, XM_005636806, XM_014109308, XM_005626558, XM_014121360, XM_014117560, XM_005619447, XM_014106530, XM_535940, XM_014111832,
XM_014121366, XM_005626651, XM_014115569, XM_005630310, XM_005640040, XM_014121507, XM_014108545, XM_014121674, XM_014115137, XM_005621403, XM_014118122, XM_005619241, XM_005628787, XM_005623743, XM_005638142, XM_545643, XM_014116148, XM_005637071, XM_540138, XM_014108721, XM_014110894, XM_014112915, XM_005617484, XM_005631027, XM_003435112,
XM_014119400, XM_014109497, XM_014115488, XM_014117563, XM_014110816, XM_005622079, XM_005619480, XM_005635182, XM_014109415, XM_535503, XM_014106534, XM_014108546, XM_005638864, XM_014109795, XM_005629180, XM_844167, XM_005628594, XM_014115566, XM_005639938, XM_014115565, XM_844953, XM_005634339, XM_014108673, XM_014119694, XM_014121508,
XM_014115457, XM_014117276, XM_014117783, XM_014109587, XM_014121634, XM_005631000, XM_014115029, XM_014117277, XM_014121633, XM_014121629, XM_005622295, XM_005634649, XM_847930, XM_005641018, XM_005632213, XM_014117392, XM_005625691, XM_014115558
